retinitis pigmentosa 27
Danio rerio, Alliance of Genome Resources disease annotations

A retinitis pigmentosa that has material basis in mutation in the NRL gene on chromosome 14q11.

Identifier: DOID:0110397
Synonyms: RP27
Parent terms: is a autosomal dominant disease; is a retinitis pigmentosa
Evidence codes: IEA electronic annotation

Associated genes (1):
- nrl (neural retina leucine zipper): implicated via orthology, IEA based on NRL (Hsa)
